DNA topoisomerase III-beta-TDRD3 complex
Gallus gallus, Gene Ontology annotations

A protein complex that has DNA topoisomerase type I and RNA topoisomerase activities.

Identifier: GO:0140225
Synonyms: Top3-beta-TDRD3 complex
Parent terms: is a protein-containing complex
Aspect: cellular component
Evidence codes: IBA biological aspect of ancestor; IEA electronic annotation

Genes annotated directly (2):
- TDRD3 (tudor domain containing 3): part of, IBA
- TOP3B (topoisomerase (DNA) III beta): part of, IEA
